ZNF281 (zinc finger protein 281)
Homo sapiens, ChEA3 tissue library, cervix

Content: genes co-expressed with the factor in samples of this tissue

Co-expressed genes (300):
ATG12, LIN7C, ZNF644, SPRTN, BCLAF1, SP4, MIER1, UTP23, ZNF24, GTPBP8, MAGOHB, PYROXD1, TOPORS, STK38L, SIKE1, VPS50, WDR5B, APC, PIBF1, RSBN1L, SF3B1, CEP290, RLIG1, ZBED11, ERGIC2,
LYSMD3, GAS2L3, CCDC186, AKAP9, USP16, EXOC8, KRIT1, KRR1, ZUP1, ANKRD10, SDE2, SMC5, TPP2, WASHC4, ETAA1, RO60, LTN1, CEP76, EXOSC9, NEMF, FAM133B, SRFBP1, ZNF800, CEP83, PLRG1,
ZFYVE16, GNPDA2, HIKESHI, EML5, KIF3A, FSD1L, BOD1L1, NKAPD1, ARL5B, VCPIP1, SS18, ZBTB21, TUT7, MED7, TGS1, ZNF92, RANBP2, KLHL9, KBTBD2, ETFDH, AHI1, DYNLT3, ARL5A, CBX3P2, SOCS4,
CHD1, TDRD3, FSBP, PMPCB, GOLT1B, RP1-39G22.4, POLK, SASS6, ZFX, METTL25, CCDC82, METTL14, TXNDC9, MRPL50, GUF1, FOXN2, ZFAND5, AP1AR, DCAF13, PRPF40A, ERBIN, TMEM126A, PDS5B, THUMPD1, PIGF,
SSBP1, ZNF181, ZNF776, DNTTIP2, PPP1R12A, MAP3K2, LZIC, DCP2, CEP135, CMTR2, PEX13, ZNF616, VPS36, GPBP1, TBK1, SLC36A4, SMCO3, FNIP1, SPAG9, SNX13, POGLUT1, ZNF280C, BDP1, NAA35, NOC3L,
RECQL, C11orf71, TMEM167A, LSM8, CYP2E1, FBXW7, FAM76B, RAPGEF6, MTBP, DNAJB4, EVI5, GLIPR1, TRIP11, HAUS3, NME7, DNAJB14, ECD, ZBTB6, RSRC2, RANBP6, C6orf62, RP11-557J10.3, UPF2, MIS12, ZBED6,
FANCL, XRN1, ABHD13, STARD4, HSD17B7, GOLGA4, ZNF189, RP11-635N19.2, MED21, CHCHD7, PPWD1, BLOC1S2, TENT2, FGFR1OP2, DDX18, MED23, IFT74, PIKFYVE, RICTOR, RPGRIP1L, FBXO30, ZNF260, CEBPZ, SPRED1, RRM2B,
SFR1, ATP2B1, TRMO, SUB1, MFSD8, PNRC2, TMEM255A, NDUFA5, ZNF451, UTP6, RBIS, CCDC59, RP11-162G10.1, AC159540.14, PEX2, ANKRD49, SCFD1, ZNF484, SP3, SCP2, CCDC126, ZNF675, SMIM18, UBE2FP3, TMEM243,
CZIB, XIAP, SHLD3, EGR2, KLHL28, CENPC, ZBED8L, ADAM17, FBXO5, MOAP1, ZNF300, ZNF326, RP11-575G13.2, RPE, BAG5, CWF19L2, UFM1, METTL23, RBBP6, TMA16, EID2B, KIAA1586, TASP1, USP15, USP33,
SNRNP27, ARHGAP5, TPR, ZMYM6, ZNF449, MRPS22, RBM7, IFRD1, ZBTB43, ANKRD26, CWC22, BLM, PRPF38A, MLANA, SLC35F5, TM2D3, CDC37L1, ZNF292, OFD1, RBM48, N4BP2, BRCA2, BTF3L4, CNOT2, PANK3,
DNAJB9, SMIM10L1, SETX, ORMDL1, FKBP14, CHORDC1, ZNF706, DCUN1D1, GALNT4, CYP2R1, ASB4, ATF7IP2, ZGRF1, RABGEF1, PKDREJ, ZBTB10, DBF4, LYRM2, MIA3, MIER3, MRPS18C, KIF20B, AP5M1, RPEP4, POLR2K,
ZBED5, MAN1A2, ZNF33A, MYNN, ZNF35, POLR1F, PSD3, TRMT13, ZNF572, VCPKMT, DHFR2, SKIL, RABGAP1L, FEM1C, THAP2, RCHY1, FAS, SKP1, DDX20, PCM1, ADPRM, PHIP, ZNG1E, CRBN, IFT80
